Relations of Homo sapiens MAP4K2 in MSigDB transcription factor motif sets, through Pathway Commons

MAP4K2 has its expression controlled by ELF1; ELK1; ESRRA; ETS1; ETS2; ETV4; ETV7; GABPA; GABPB2; GFI1; KAT2B; MAF; RELA; SF1; SP1; SPI1; STAT4; STAT6; TCF3; VDR; ZIC3.